Organism: Caenorhabditis elegans
Source: WormBase phenotype annotations
Further genes annotated only to more specific terms: 331

Genes whose perturbation gives this phenotype (7):
- ehbp-1 (EH domain-binding protein 1): (RNAi) WBPaper00036404
- sorf-1 (Suppressor of organelle fusion 1): (allele) WBPaper00049116
- tat-1 (Phospholipid-transporting ATPase tat-1): (allele) WBPaper00040189
- sorf-2 (Suppressor of organelle fusion 2): (allele) WBPaper00049116
- vha-5 (V-type proton ATPase 116 kDa subunit a 2): (allele) WBPaper00027697
- rab-10 (Ras-related protein Rab-10): (RNAi) WBPaper00036404
- vps-33.2 (Vacuolar protein sorting-associated protein 33B): (RNAi) WBPaper00045828

Phenotype: endosome morphology variant
Any variation in the form or composition of membrane bound organelles, known as endosomes,  that traffic material between the plasma membrane and internal compartments of the cell, compared to control.
Identifier: WBPhenotype:0002090
Parent terms: is a vesicle morphology variant
Child terms with annotated genes: late endosome morphology variant (10); early endosome morphology variant (17); recycling endosome morphology variant (320)
